# transmembrane

Organism: Homo sapiens
Source: Harmonizome dataset GeneRIF Biological Term Annotations
Set type: biological term
Association: gene-biological term associations from literature-supported statements describing functions of genes
Measurement: association by literature curation

Genes (586):
AADAC, ABCA2, ABCB1, ABCB9, ABCC1, ABCC4, ABCC6, ABCD1, ABCG2, ACAT1, ACE, ACKR1, ACKR3, ACTN1, ADAM10, ADAM17, ADCY1, ADCY3, ADCY8, ADGRE2, ADORA2A, ADRA1B, ADRA2A, ADRB2, ADRB3,
AGMO, AGTR1, AJAP1, AKT1, ANKH, ANO1, ANTXR1, APH1A, APH1B, APLNR, APP, AQP1, AQP4, AREG, ARL13B, ARL6IP1, ASIC2, ATF6, ATL1, ATP11B, ATP2A1, ATP2A2, ATP2B1, ATP2B4, ATP6AP2,
ATP6V0A2, ATP7A, AVPR1A, BACE1, BAX, BCL2, BCL2L1, BDKRB2, BSCL2, BSG, BST2, BTNL2, C1GALT1C1, C2, C5AR1, CACNA1F, CACNG2, CALCA, CALCRL, CALM1, CAMP, CANX, CASP2, CASP3, CASP8,
CASP9, CASR, CAV1, CCR2, CCR5, CD151, CD209, CD247, CD4, CD40, CD40LG, CD44, CD58, CD63, CD74, CD81, CD82, CD83, CD9, CDC42, CDX2, CEACAM1, CEMIP2, CFTR, CGB3,
CHM, CHMP4A, CHMP4B, CHRM2, CHRM3, CHRNA1, CHRNA4, CHRNA7, CHRNB1, CHRNB2, CKAP4, CLASP1, CLASP2, CLCA2, CLCN3, CLCN7, CLDN1, CLDN3, CLDN5, CLEC12A, CLEC7A, CLIC1, CLMP, CLN3, CLN6,
CLPTM1L, CLRN1, CMTM8, CNIH1, CNR1, CNR2, COL17A1, COL23A1, CORIN, CR2, CRB2, CREB3L1, CREB3L2, CRHR1, CRLF2, CSF3R, CSK, CTLA4, CTNS, CUX1, CX3CL1, CX3CR1, CXADR, CXCL16, CXCR2,
CXCR3, CXCR4, CYB561D2, CYBA, CYBB, CYP11A1, CYP21A2, DAG1, DCSTAMP, DDR1, DERL1, DGAT2, DLK1, DNAJC5, DPP4, DRAM1, DRD1, DRD2, DRD5, DUOX2, DUOXA2, EDN1, EDNRA, EDNRB, EGF,
EGFR, EIF2AK2, EIF2AK3, ELF2, ENTPD1, EPHA1, EPHA2, ERBB2, ERBB4, ERG, ERN1, ESR1, ETV6, F2R, F2RL1, F3, FAS, FASLG, FAT1, FCER1A, FCER1G, FCGR1A, FCGR2B, FCGR3A, FFAR2,
FFAR3, FGD4, FGF23, FGFR1, FGFR3, FGFR4, FKBP8, FLNA, FN1, FPR2, FSHR, FZD6, G6PC3, GABRA1, GABRB3, GABRG2, GABRR1, GCG, GCGR, GCLC, GDAP1, GET3, GGCX, GHR, GHSR,
GIP, GIPR, GJA1, GJA3, GJA8, GJB1, GJB2, GJB6, GLP1R, GLRA1, GNAS, GOLGB1, GOPC, GP1BA, GP1BB, GP9, GPAA1, GPER1, GPR39, GPR61, GRIA1, GRIN2A, GRK5, GRK6, GRM2,
GRM8, GUSB, GYPA, HAVCR1, HBEGF, HCRTR1, HCRTR2, HEPACAM, HGF, HGSNAT, HIF1A, HLA-DRB1, HM13, HMOX1, HNF1A, HPN, HRAS, HSD17B2, HSP90AA1, HSPBP1, HTR2A, HTR3A, HTR4, HVCN1, ICMT,
IFITM1, IFITM2, IFITM3, IFNA2, IFNG, IGF1, IGF1R, IGFBP3, IL17RA, IL1B, IL2, IL27RA, IL33, IL6R, IL6ST, IL7R, INSIG1, ITGA2B, ITGA3, ITGAM, ITGAV, ITGB1, ITGB2, ITGB3, ITM2B,
KCNA3, KCNE1, KCNE2, KCNG4, KCNH2, KCNIP2, KCNIP3, KCNIP4, KCNJ1, KCNJ2, KCNMA1, KCNN4, KCNQ1, KDR, KIR2DL4, KIR2DS2, KIRREL2, KL, KLHL14, KRAS, LAPTM4B, LAX1, LDLR, LGALS3, LHCGR,
LIFR, LIME1, LINGO1, LMOD1, LMTK2, LRP1, LRP6, LRP8, LST1, LTB4R, MAPK1, MAPK14, MATN3, MAVS, MC1R, MC2R, MC3R, MC4R, MCHR1, MCOLN1, MCTP1, MCTP2, MET, MICA, MIP,
MMP14, MMP26, MMP7, MOGAT3, MPL, MPZ, MRAP, MS4A1, MT-ATP6, MTARC1, MUC1, MUC20, MUC21, MUC4, NCSTN, NDUFA13, NF2, NGFR, NHERF1, NIBAN3, NLRX1, NOTCH3, NOX5, NPC1, NPC1L1,
NPR2, NPY4R, NRP1, NTRK1, OCLN, OPRD1, OPRK1, OPRM1, ORAI1, ORMDL1, OSTM1, OXA1L, P2RX1, P2RX2, P2RX4, P2RY4, PAG1, PDGFRB, PDPN, PIGT, PKD1, PLAU, PLAUR, PLCB3, PLN,
PLP1, PLPP1, PLPP7, PLSCR1, PLXNA1, PMP22, PODXL, PON2, PPFIBP1, PRKAA2, PRKCE, PRNP, PRRT2, PRSS27, PSAP, PSEN1, PSEN2, PSENEN, PTCH1, PTGIR, PTGS2, PTH, PTK7, PTPRA, PTPRE,
QSOX1, RABGGTB, RACK1, RELN, RET, RHAG, RHBDL2, RHOA, RNF128, RTN3, RXFP1, RYR1, RYR2, S1PR1, SCARB1, SCN10A, SCN1A, SCN4A, SCN5A, SCN9A, SCNN1A, SCNN1B, SCNN1G, SCTR, SDC1,
SDC2, SDC4, SEL1L, SELL, SERPINA1, SFTPC, SIGMAR1, SLC10A1, SLC10A2, SLC12A3, SLC15A1, SLC19A1, SLC1A3, SLC22A2, SLC22A5, SLC22A6, SLC23A1, SLC23A2, SLC25A14, SLC25A27, SLC26A5, SLC26A9, SLC28A1, SLC28A3, SLC29A1,
SLC29A3, SLC2A1, SLC2A3, SLC3A2, SLC40A1, SLC46A1, SLC47A1, SLC48A1, SLC4A1, SLC4A4, SLC4A7, SLC5A5, SLC6A1, SLC6A19, SLC6A2, SLC6A3, SLC6A4, SLC6A8, SLC7A11, SLC7A5, SLC7A8, SLC8A1, SLC9A1, SLCO1B1, SLCO1B3,
SLN, SMARCA4, SMO, SNCA, SOAT1, SPINK1, SPN, SPPL2B, SPTAN1, SPTBN1, SRC, ST14, ST2, STAB1, STAB2, STAT3, STEAP1, STEAP1B, STIM1, STRA6, STUB1, STX1B, STX6, SUN1, SYVN1,
TACSTD2, TAP1, TAP2, TAS1R3, TAS2R1, TERT, TFPI, TFR2, TGFB1, TIMD4, TLR1, TLR3, TLR4, TM4SF4, TMED10, TMED2, TMEFF2, TMEM102, TMEM126A, TMEM134, TMEM183A, TMEM184C, TMEM201, TMEM240, TMEM43,
TMEM9, TMEM97, TMEM9B, TMIE, TMPRSS2, TMPRSS6, TMX1, TMX3, TMX4, TNF, TNFRSF13C, TNFRSF1A, TNFRSF1B, TNFRSF9, TOR1A, TOR1AIP2, TP53, TP73, TRA, TRB, TRIM13, TRPA1, TRPM1, TRPM2, TRPM8,
TRPV5, TSHR, TYR, UCHL1, UCP2, UGT1A1, UPK1A, VAV1, VEZT, VPS35, YIPF3
